postsynapse organization (GO:0099173)
Homo sapiens, miEAA, GO Annotations indirect mature

microRNAs (51):
- hsa-miR-5004-5p
- hsa-miR-6760-5p
- hsa-miR-4428
- hsa-miR-4533
- hsa-miR-7154-3p
- hsa-miR-4510
- hsa-miR-4768-3p
- hsa-miR-6787-5p
- hsa-miR-4756-5p
- hsa-miR-3131
- hsa-miR-185-5p
- hsa-miR-4695-5p
- hsa-miR-1908-5p
- hsa-miR-5681a
- hsa-miR-6883-5p
- hsa-miR-1179
- hsa-miR-6129
- hsa-miR-9500
- hsa-miR-3191-3p
- hsa-miR-1321
- hsa-miR-6127
- hsa-miR-6796-3p
- hsa-miR-663a
- hsa-miR-6877-5p
- hsa-miR-4728-5p
- hsa-miR-6731-5p
- hsa-miR-611
- hsa-miR-24-3p
- hsa-miR-4644
- hsa-miR-1249-5p
- hsa-miR-6130
- hsa-miR-6785-5p
- hsa-miR-6806-3p
- hsa-miR-4756-3p
- hsa-miR-4739
- hsa-miR-4749-5p
- hsa-miR-149-3p
- hsa-miR-3919
- hsa-miR-8085
- hsa-miR-577
- hsa-miR-5196-5p
- hsa-miR-186-5p
- hsa-miR-4706
- hsa-miR-6797-5p
- hsa-miR-425-3p
- hsa-miR-6133
- hsa-miR-4747-5p
- hsa-miR-4306
- hsa-miR-3121-3p
- hsa-miR-92b-5p
- hsa-miR-3928-5p
